Organism: Homo sapiens
Source: Enrichr library Rare Diseases GeneRIF ARCHS4 Predictions
Set type: genes associated with a disease
Resource: https://www.ncbi.nlm.nih.gov/gene/about-generif

Genes (200):
HLA-E, ARHGAP45, RAB35, STAT6, CDC42SE1, ADCY7, WDR81, OGFR, KDM2A, PACS1, ZC3H12A, CSF2RB, MGAT1, THEMIS2, SBNO2, FURIN, GMIP, LYN, COTL1, NCF2, NCF1B, IL10RA, NFKB1, DENND1C, ISY1-RAB43,
NCF1, IL4R, LILRB3, SEPTIN9, CRTC2, MLLT6, TNFAIP2, CSK, EML3, SH3BP1, RNF213, ADAR, HLA-A, APOBR, ABCA7, PBX2, TLN1, TRAF1, EHBP1L1, RNF19B, PIM3, MAN2B1, TGFB1, PLEKHO2, ZDHHC18,
AOAH, TMC6, ELF4, STAT5B, RIN3, TEP1, TMEM127, CMTR1, FGR, LITAF, PTPRJ, ADAM8, UPF1, PIK3R5, WDR1, IRF1, RAPGEF1, UNC93B1, IGF2R, DENND4B, LAPTM5, HELZ2, ETS1, ARHGEF18, APBB1IP,
PTPN6, NCKAP1L, LGALS9, MAP3K3, STX11, TNIP1, TLR8, ACTR2, CYTH1, GRAMD1A, PPP6R1, IKZF1, TLR2, SMAP2, TNFRSF14, RHOG, NLRC5, ARHGAP30, WIPF1, LRCH4, DOCK2, ARAP1, SMCR8, CTDSP1, HCK,
LCP2, NBEAL2, WAS, STK40, FMNL1, CORO1A, DOCK8, GRK6, TAP1, MX2, KLF13, ITGAX, PILRA, MYO1G, HLA-B, TRIM25, SIPA1, MOB3A, PTK2B, RASA3, PIK3CD, HCLS1, TNFRSF1B, LRP10, FBRS,
AKNA, IL17RA, SF1, CD53, GBP2, BCL3, MYO1F, ARHGAP4, KHNYN, PRMT2IP, AP5B1, CARD11, PPP1R9B, PLCB2, ARHGEF2, TICAM1, RUNX3, MYO9B, DNM2, RASSF5, EFHD2, PARP10, TYK2, RPS6KA1, NADK,
NFKB2, NOD2, EHD1, GRK2, RASAL3, PRKCD, PTPN1, ARHGEF1, DCAF15, LSP1, GNAI2, RELT, STXBP2, GAK, STK4, PARP14, PPP1R18, TRAPPC14, ZDHHC5, CHST11, PTPRC, TBC1D2B, KDM6B, MAPKAPK2, VASP,
ADGRE5, GPSM3, MYH9, PIK3AP1, SUN2, ARHGAP27, CYTH4, MSN, ANXA11, RELB, N4BP1, XPO6, ELL, TRAPPC10, TCIRG1, LILRB2, ARRB2, PPM1M, TFEB, CTSS, CD4, SPI1, LCP1, MCL1, CCDC88B

Gene list: Anaplastic large cell lymphoma
